TNPO1
Homo sapiens, Harmonizome dataset NURSA Protein-Protein Interactions

transportin 1. This gene encodes the beta subunit of the karyopherin receptor complex which interacts with nuclear localization signals to target nuclear proteins to the nucleus. The karyopherin receptor complex is a heterodimer of an alpha subunit which recognizes the nuclear localization signal and a beta subunit which docks the complex at nucleoporins. Alternate splicing of this gene results in two transcript variants encoding different proteins. [provided by RefSeq, Jul 2008] (NCBI Entrez Gene Database, 3842)

Link: http://www.ncbi.nlm.nih.gov/gene/3842
Set type: interacting protein
Association: protein-protein associations by co-occurrence of proteins in complexes recovered using IP-MS
Measurement: protein complex by immuno-precipitation followed by mass spectrometry

Genes (2):
- ABCF3 (ATP binding cassette subfamily F member 3)
- PFKL (phosphofructokinase, liver type)
